Organism: Rattus norvegicus
Source: Gene Ontology annotations
Aspect: biological process
Evidence codes: IEA electronic annotation; ISO sequence orthology

Genes annotated directly (2):
- Il27ra (interleukin 27 receptor subunit alpha): involved in, IEA; ISO
- Smad7 (SMAD family member 7): involved in, ISO

Further genes annotated to more specific terms (16):
Rc3h1, Tnfsf18, Lgals1, Loxl3, Foxp3, Il4, Stat5a, Il2, Pf4, Jak3, Zc3h12a, Rc3h2, Zbtb7b, Tbx21, Ascl2, Cd69

GO term: negative regulation of T-helper 17 type immune response
Any process that stops, prevents or reduces the frequency, rate or extent of T-helper 17 type immune response.
Identifier: GO:2000317
Synonyms: negative regulation of Th17 immune response
Parent terms: is a negative regulation of adaptive immune response based on somatic recombination of immune receptors built from immunoglobulin superfamily domains; is a regulation of T-helper 17 type immune response
Regulates: negatively regulates T-helper 17 type immune response
Child terms with annotated genes: negative regulation of T-helper 17 cell differentiation (17)
